Organism: Mus musculus
Source: Gene Ontology annotations
Aspect: biological process
Evidence codes: IGI genetic interaction; IMP mutant phenotype

Genes annotated directly (5):
- Hey1 (hairy/enhancer-of-split related with YRPW motif 1): acts upstream of or within, IGI with Hes1 PMID:21300049; IGI with Hes5 PMID:21300049
- Notch1 (notch 1): acts upstream of or within, IMP PMID:25535395
- Hey2 (hairy/enhancer-of-split related with YRPW motif 2): acts upstream of or within, IGI with Atoh1 (regulates inner ear auditory receptor cell differentiation) PMID:19154718
- Mycl (Mycl proto-oncogene, bHLH transcription factor): acts upstream of or within, IGI with Mycn PMID:23022312
- Mycn (Mycn proto-oncogene, bHLH transcription factor): acts upstream of or within, IGI with Mycl PMID:23022312

Further genes annotated to more specific terms (5):
Atoh1 Dll1 Esrp1 Hes1 Hes5

GO term: regulation of inner ear auditory receptor cell differentiation
Any process that modulates the frequency, rate or extent of auditory hair cell differentiation.
Identifier: GO:0045607
Synonyms: regulation of auditory hair cell differentiation
Parent terms: is a regulation of epidermal cell differentiation; is a regulation of inner ear receptor cell differentiation
Regulates: regulates inner ear auditory receptor cell differentiation
Child terms with annotated genes: regulation of inner ear auditory receptor cell fate specification (1); negative regulation of inner ear auditory receptor cell differentiation (4); positive regulation of inner ear auditory receptor cell differentiation (1)
